# cell part (part 1 of 3)

Organism: Homo sapiens
Source: Harmonizome dataset LOCATE Curated Protein Localization Annotations
Set type: cellular component
Association: protein-cellular component associations from low-throughput or high-throughput protein localization assays
Measurement: association by data aggregation

Any constituent part of a cell, the basic structural and functional unit of all organisms. (Gene Ontology, GO_0044464)

Genes (9053):
YIPF3, MTX1, GLMN, PTPA, RNF32, RD3, INMT, OCA2, GPS2, BPY2B, SENP8, MOCS1, PTGER2, KCNE3, EEPD1, MKLN1, MXI1, HMGB1, RLF, GTF2H3, NRSN2, ARID2, CACNG8, PSCA, ZBTB40,
PRAM1, ZBTB20, UBE2G2, SOX9, HSPA6, PGPEP1, ATP2B3, RCBTB1, LYSMD3, RAD1, UQCC1, ATP5F1D, FBXO25, ARG1, KLHDC2, BCKDHA, SLC39A6, PIK3C2B, RGS11, KLHL41, OSMR, DCPS, SELP, ELN, REL,
HLA-DOB, ITGB2, ZC3H13, SLC52A1, NCLN, OR2K2, SRY, CLSTN1, ZNF654, KDM2B, BTBD1, SPTBN4, ZNF496, NRP2, ANK3, CASP4, CDC34, TFF2, HAAO, URGCP, ATOSB, CELF3, HDLBP, MAFG, NEB,
TNMD, LENEP, CUL4B, CDC42BPG, MSL3, SCAMP3, DAPP1, PTPRCAP, XK, CREB5, SLC25A25, PKP2, TPM4, SERPINB12, RAB3IP, BCAT2, TMBIM6, RUNX1T1, BNC1, TCFL5, BCL2L11, HTR1F, CHD8, MPP3, COPG2,
ZNF561, HBB, STT3A, FBXO3, ACTG1, ARPC3, ADARB2, BDKRB2, CTSO, TMF1, SATB1, PSMC3IP, TYROBP, BACE1, MLANA, ADAM21, GNPNAT1, ZNF585A, PRKD3, STOML2, ST8SIA6, DLX4, PCDH8, SOAT1, POLRMT,
TEAD1, TBX1, CHST12, KCNK13, RAB8A, CCNB3, MAP6, TMEM186, FHIT, RAD9A, HTR5A, THOP1, HOXB6, NXF2, MAF, WIPF1, RBM15, ST8SIA5, RDH11, RAB3B, ABCC1, NCOA1, IFRD1, IFT88, ERP44,
DEDD, AK3, YBX3, TRPC4AP, NUP210, FCER2, ZNF616, PALS2, TCF4, CD93, ZNF468, RHCE, HNRNPD, LIMS1, BCAP31, ESR1, SGCD, ABI3, GABBR1, CERS4, ENKD1, ARHGAP10, ZNF512, ABCB5, MRPL12,
PSEN2, GAD1, NKX2-2, SIRPG, SNTA1, TACC1, CDH18, TSPY1, NSF, THAP12, ISLR, TAF6, FANCF, FOXG1, GNGT1, SLC4A8, CDC42SE2, EDF1, KRT18, OR1F1, DMTN, METTL17, U2AF2, DBNDD2, MAPK4,
SFTPB, ATP6AP2, MAK16, SIGLEC1, ARMCX2, ZNF660, MED1, SF3B1, TRPM3, SPAST, MRPS6, MAPK8IP2, NR1H3, GPN1, TSFM, B4GALT2, GDI2, ZNF41, ALS2CL, PDCD1, SSTR1, CYP7A1, FKBP2, ARG2, DARS1,
EPHB6, MAPK12, VTI1B, STK32B, APBA2, SNAP91, NSG1, ZKSCAN5, ISY1-RAB43, WDR46, GSTK1, FHL5, KLRG1, XAF1, HACD2, FOXP4, DECR1, HINT2, BRAF, RANBP6, MRPL42, IRF6, NUP93, NDUFA9, FOXC1,
SEPTIN11, DCLRE1B, OR13C4, CD274, CNST, GOLGA5, PABPN1, BAG3, PLA2G7, SRSF9, ADAM12, BARHL1, DERL2, CNKSR2, COL6A6, DPPA3, PRDM15, GJC1, PNKD, GTSE1, CAPN13, NDUFS4, RNH1, SSBP1, SMARCA1,
RPS6KA3, HAUS6, TNNT1, CCL26, SEMG1, ARL1, CEP70, CACNG1, SPINK4, VIL1, CYP11B1, PARP8, AP4S1, CTBP1, EED, NIPSNAP1, CRYBG1, SH2D2A, NISCH, KCNA4, GPX5, ZBTB4, SNCB, MALT1, CASP3,
STS, TCAP, TRAF4, AZI2, DPF3, GIMAP4, CHRNA3, PTPN1, RAP1GAP, DRICH1, TG, PPP2R2B, POLR2J2, BCL9, CCDC184, SART1, MARK3, SLC35A2, AMIGO2, CNMD, CDC42, SEC14L1, ATP2B2, DHODH, HSPA2,
ARHGEF1, SMARCA5, UGT1A6, SLC6A18, FIP1L1, CEBPZ, GLUL, PHF1, CBR1, GPAT3, CUL9, UTP3, NEUROD6, SLC12A1, GNB3, LY6G6D, SAP18, CXCL14, ALOX15, NR2C1, ACACA, TSC22D3, ARB2A, TNFSF8, RFK,
SIX1, TBXT, SMC5, RPL31, RBFOX2, EGR3, DDIT4, FHIP1B, PRSS21, ACOT1, H2BC12L, SEC63, OTX1, CA5A, P3H2, MRPL28, AP1M2, HDAC7, TBR1, SPRTN, LY86, HARS2, OSBPL7, SDHA, PRSS23,
SCAF4, B3GAT3, C3AR1, GOSR1, GPER1, MT-ND4L, CAMP, IDE, CALY, ADH1C, RNF2, RAB5B, TGFBR1, GOPC, SIX5, KCNB2, CTSZ, MYH11, SP1, ITGA2B, CTDSP2, CD8B, PRAC1, GJD2, NOP53,
NDUFA11, NUCB2, SH3GL2, SLC35D1, PCSK4, KDM5D, NR2F6, BRWD1, SLCO1A2, VCP, ZNRF2, PRM1, EFNB2, FARP2, NCKIPSD, ACP1, DYRK1A, IFIH1, YPEL1, HAP1, CYP39A1, BNIPL, UPP1, CYBA, CDK6,
NFATC1, CD180, DRAP1, CFAP52, PPP5C, WSB1, DCP1A, SENP6, ZNF532, CA13, TRAM2, PIGK, TBCE, RPS6KA2, SHANK2, CCNA2, MX2, RASD2, RAB11B, TRAIP, CPSF3, AGPS, SPI1, BAIAP2, JDP2,
PYCARD, IGF2R, CLASP1, LMOD3, NEDD4, TWF2, GNLY, NAA38, ADIPOR2, TACR2, CXCR4, TMPRSS11D, SPMIP6, MGST3, GOT1, DUSP6, CDR2, SRSF1, COMMD7, ZNF706, CSNK2B, KRTAP5-4, NOSTRIN, TOPORS, MOB4,
SEC24D, CEACAM6, ZHX1, TARS1, OR52A1, INPP5J, YWHAH, MYO9A, EIF2A, SMG9, DNAJB6, ZBTB16, GADD45A, ELOA2, ERVW-1, GRAP, NXF3, TRIM54, KMT2C, GSR, LILRB5, RFX1, P2RY4, AHSA1, CHD1,
HMGCS1, MBD2, IFIT3, PHTF1, LMTK2, EPAS1, SLC6A13, KDM3B, CD79B, CEMIP, ITGB3BP, FKBP10, HSD17B2, TGM5, CYTH2, PDE8A, COX7B2, KCNJ4, CYP2F1, LMNA, GRAP2, EXOC2, TBPL1, SLC29A4, MED8,
ELOA, RAD54L2, ANKMY1, LILRB1, ZNF311, RAB29, VPS37C, BTBD19, CAPN7, ZC3H8, PIGT, DAPK3, APLP2, RAPGEF3, RPGR, RPP25, RHOA, SLC25A23, TRIM25, MDGA1, BCL2L14, RNF11, G3BP2, DNM3, ZNRF4,
OR6V1, PANX3, PPIL1, ATP5IF1, RSPH6A, HAGH, AQP5, IFT172, ABT1, INPP5A, CAPN10, AKTIP, POLA1, SLITRK5, P3H4, FLI1, HSD17B4, TLE1, TCOF1, H2AC11, ZNFX1, MAP3K11, SELL, SLC2A5, POLR2H,
GABARAPL1, IFI30, ZNF197, MDN1, DHX36, RTN4R, PLA2G12A, TRERF1, ZNF212, UGP2, CWC27, CARD6, HES4, CYP4F8, JPH1, PDS5A, SUMF2, TENM1, ZBTB1, MNX1, ITK, PYCR1, NAALAD2, FZD7, PTPN13,
UBE2D3, MANF, MBIP, EXOC5, MT1A, UBASH3A, CACNB3, COL17A1, SAT1, PCDHA4, NUMBL, AASS, ARL4A, NTF3, VMA21, HMGN1, ITGB8, ZG16, MORC1, SPATA7, GANAB, ZNF282, NPFFR2, CPB1, SART3,
EIF4H, PELP1, UTP6, AHRR, ACE, COL13A1, PLD1, PTGES2, SYNM, EDNRB, ST3GAL5, CTSC, SFN, CD69, ZFP36L2, ZNF319, ZNF385D, LPAR3, CXCR1, HOXD12, SYMPK, GMPR2, DAB2, ZFP41, ATP10B,
B3GNT3, GATA1, SH3BP5, PDIA6, RTN4RL1, FUBP1, UBOX5, FUT1, MMP28, CHRNB4, EFNA5, PTGIS, PLOD3, FCAMR, KLRD1, AURKA, DEFA4, UGT1A9, CEP152, CD84, TMPO, HELZ2, RAB6D, STX12, IL2RB,
BLNK, MRPL30, STOM, PAG1, AMACR, SNRNP25, UBE2I, OTC, ATP5MC3, AAAS, KLHDC1, AGAP1, FBXO32, UBE2H, CNR1, ZFP30, ZNF350, LAMC1, PKP4, SYNGR4, RAB23, SOX6, ACSM1, ENG, GABRA3,
DRD3, HS3ST6, RAB22A, TAF1C, PCDHA5, SRC, VCL, DNTTIP2, ARID1A, CACYBP, LDHD, ZNF571, LGALS2, EPCAM, SLC25A4, BHLHE41, CRY2, SEC31A, NR6A1, MTMR2, POLR1C, ARMCX5-GPRASP2, RALBP1, CBX3, EMID1,
CDK13, CREB3L1, PPP2R2C, RIOX2, COX7A2L, SYNGR1, MDC1, FDXR, SLC16A10, ADD2, ZFPL1, CPA3, PAX7, CDH15, PTPN11, DDX19A, ACTB, PTPN22, TRPV4, ARF4, BMP6, AP1G1, FAM107B, RECQL, HCN4,
RAB8B, PDRG1, CAMKK2, ADD1, DUX3, NEU4, SLC17A3, MORF4, TRIM38, ZNF182, MAPKAPK3, AGTPBP1, GRM2, MAP3K20, ADRA1B, WIPI2, UBE2L3, BIRC5, BAD, EPS8, HLA-DQB1, TLCD4, MAX, VIPR1, ATP2C1,
ADGRE2, FKBP14, IMPA1, FAM170A, APLP1, NDUFV2, GUCY1B2, GPR173, APAF1, LAMTOR3, SERPINB13, HSPB1, IDH3B, COX6B1P3, DBX2, DYRK3, SLC16A2, PRKN, LOXL1, FGD1, CLK3P1, TOX, SMN2, TGIF2LY, CETN1,
TRIM13, FTSJ1, H2AZ2, HELB, URI1, UBA1, HMGB2, ONECUT1, TRIM32, BECN1, FRG1, RBBP5, CCKBR, CSDC2, STIM1, PRKAR1A, CDK16, ITGAX, DGKD, PAXBP1, SLC5A4, IPO11, PIK3R2, ANKLE1, TRIM42,
ADH7, GZF1, PAQR7, TRDMT1, RAD17, RHOF, GZMM, MAP2K1, NUPR1, EPOR, RPP38, MRC2, CHTF8, NCOA6, SMAD5, CTNNA2, AKAP14, TRIM21, PKHD1L1, ASCL1, CARD14, CCDC110, NUP43, MRI1, TRIM27,
RHOBTB2, HSPD1, CD79A, PCGF2, TGIF2, NRIP1, TPST2, SRSF12, PLPPR4, ATP7A, ERC2, SPACA1, SERPINB4, AGL, XIRP1, UBQLN2, ZNF554, CHRNB1, ASB1, CACNA2D3, TEX35, GNL3, ACTN4, ITGA8, SLC16A5,
GABARAP, BTRC, ZMAT1, DVL3, COXFA4, CCR10, AHNAK2, PSMB3, SLC2A9, NCOA2, LYAR, HOOK3, GET1, TAF15, CTBP2, DDX23, KCNMB3, STK26, SEMA6A, DAP, NUP35, PAGE1, TNFRSF10D, DUSP4, DNAJA4,
AUH, ZNF552, CCDC86, C16orf54, MACF1, ZNF697, OSBPL6, ERAP1, DCTN1, IKBKG, SCRT1, SERTAD2, LAPTM4A, CNR2, SMAD3, SP3, EIF5, STX1B, SRSF11, ZNF215, PASD1, PYGO2, ZNF260, DENND4A, TKT,
MRPS12, TM4SF4, ARL3, LHX4, RNASEH1, NRBP1, GPR155, HMBOX1, CDK5RAP2, GOLGA7, DDX55, MFSD6, APOL5, TTC23L, GLYAT, COX7C, SLC14A1, STX1A, ZNF33A, ARFGAP3, YIPF6, ALG5, CDH2, CDC42EP3, UBE2V2,
GSPT2, API5, TRIP12, ABCG8, ARHGEF4, VAMP5, EPHX1, SLC8A2, PAK3, ZNF322P1, NXF1, ATP5F1B, KCNJ1, BBX, SGMS1, CSTA, FES, NEDD9, UBP1, UBE2D1, TXNDC12, FHL3, ANP32CP, MPZL2, SLC39A1,
TAF1B, DFFA, ST8SIA4, TNFAIP3, CSTF2, ZNF426, TPSB2, ARID5B, ARF5, FOXM1, KCNAB2, SECTM1, SPATC1L, ENPP2, PKN2, VPS36, PRKCQ, ATPAF1, EAF1, SQLE, FGF8, TNFSF12-TNFSF13, SULT1B1, CTSA, NINJ2,
APC2, PSMC6, L1CAM, TMEM33, HSPA1L, EBI3, ARFIP2, CHRAC1, MOK, NAA10, SLC6A4, ABHD11, KCMF1, HNRNPLL, ANP32B, GATA5, NGDN, MVP, TMEM91, BCL2L13, ALG12, NRK, SMC1A, SDCBP2, RBBP4,
CPO, ATF7, DDC, HOXB7, CD5, PIGM, GBA3, TOX3, ASB6, FLG, SRP68, APBB1IP, ZNF473, USH1C, C1orf116, PCCA, ATP2B1, RABEP2, ZFP14, EPHA3, KIF2C, GPNMB, AIMP2, NME1, CD2BP2,
DCHS2, TWNK, PRSS27, DDX59, HEY2, LSM1, RGS1, SDCCAG8, GGPS1, AP2S1, CUX1, PAPOLG, CDH19, GRM8, CLDN3, RBMY1A1, RBMS3, CDC45, MAL, CYP3A43, IL1RAPL2, TBX3, MRPL14, CCDC91, ADARB1,
PHTF2, TBL1Y, SOX30, ATF4, CAMK1G, MAGEA11, CYP2C18, OXCT2, CAPS, PPIE, DUOXA2, CERKL, TNK2, GHRL, FCHO2, USH1G, CHD6, ZNF536, RBAK-RBAKDN, BTLA, HOXD9, PTK2, INSRR, POP4, TRAPPC1,
C1GALT1, KCNIP4, ZNF233, ATL1, ZNF346, AAGAB, CRHBP, DDX53, TSPAN6, UCP3, FXR2, DNAJA1, ARR3, ZFAT, CTSK, CACNB1, MRPL38, KIF17, GGNBP2, ZNF471, SERP1, STARD3NL, UPF3A, TCEA1, DICER1,
AKT3, MUC13, FDX1, MYH13, PTMS, POMT1, SLC7A11, VNN3P, ADAM18, GTF3C5, ZNF337, BAZ1A, SORBS3, SETSIP, NAGLU, GINS2, AJUBA, GABRB1, DNAAF5, SHANK1, ERLIN2, BBS5, CD300A, NUP62, WAC,
CDC37L1, LFNG, GPR42, NAE1, PPL, TUFT1, CHRNA2, SC5D, RHOH, MCM2, CLCN4, THAP5, XRCC5, CCR5, SSTR4, NPAS4, RICTOR, FZR1, C19orf53, LBH, FBP1, NT5C1A, PNKP, ZNF235, MXD4,
OR5B12, TNP2, NCF2, OBSCN, CAMK2B, PRKD2, GRIN2A, RC3H2, TNFRSF19, DNM2, HDGFL2, PI4KA, OR4F6, PTPRU, WDR89, AGBL3, RAD21, POLQ, SIGLEC6, COQ2, SLC17A6, FXN, SUN2, AKT2, CHTF18,
EIF6, SLC26A7, KAZN, AQP10, EXOSC10, PMPCA, MTMR7, HAX1, GABRD, PPP4R3A, TESK2, CSNK1G2, TAX1BP1, AADAT, SIRT2, RAPGEF4, EEFSEC, HP1BP3, TENT4A, AIF1, CCND1, CIDEC, NCKAP1L, TIMP4, NOS1AP,
TYMP, NAT1, SLC25A3, DNAJA2, RHOJ, BMPR1A, CLCC1, BHMT, CADM2, SEC22B, STOML1, RGL3, MAGOH, NDUFB10, NRAP, DAB1, PEBP1, MAGEC1, COPS7A, KLRF1, NFE2L3, ALOX15B, ADH4, CCNB1IP1, DDI2,
RORB, SPG21, E4F1, ATM, GPR19, ADCY3, EML1, TOP1, ASAH1, ANXA2, PPA2, LONP2, HMX2, KLHL17, RPRD1A, TCIRG1, FGFBP2, POLD4, MTUS1, CD226, MCOLN3, AOAH, MRPL3, SH3BGRL3, CRABP2,
MCUB, TUBE1, ARNT, MOB1A, ZBTB48, PARD6A, ERO1A, MYT1L, SERPINF1, CCAR2, PIGN, MRTFA, NIBAN2, CHD3, REV3L, FPGT, OR52N5, VAMP2, RBMXL2, ZNF835, CERT1, PDE7B, AMT, SOX11, MYOM2,
H1-0, GTF2I, FBXL7, NTMT1, DYNLL1, CCL27, FAHD1, SCML2, CCL11, DCAF7, PPBP, AATF, ALDH1A1, ARFIP1, BNIP3, A4GNT, MTF1, ERC1, CYSLTR2, VSX1, MECOM, EFNA3, SLC38A1, ANP32E, LDAF1,
HHATL, FOXN3, CD38, BLVRA, LIMCH1, CTAG2, SCNN1B, COX7A2, CLDN14, NKX3-2, SPC24, GGTLC2, TFPI2, SNRPC, EGR1, BMP1, TGIF1, TRAPPC14, OAS3, S100A12, PLCD3, RIPK4, COLEC12, POLDIP2, HIPK2,
DMAC2L, CYP51A1, LGMN, CCNY, BCL11A, IDH3A, PGAP1, GORASP1, AQP1, MED6, RPN1, KCNA2, BEGAIN, EIF2B5, XPC, RAD52, ASCC3, NUDT6, MPHOSPH9, GYPA, EPB41L1, PAPOLB, DIAPH2, FAM9B, AKR1C3,
ARHGAP5, CTSH, BAHCC1, EGLN1, DDX47, CBX2, SNRPD3, TMEM43, IGDCC3, MTFP1, CAPN3, PAX5, ABCB7, CELF4, KCNF1, KL, COP1, RBM14, CUBN, SHOX, BBOX1, MRPS24, APEX2, ETNK1, CD276,
PLXNB3, CNTFR, SLC30A9, RAB5C, MSX1, ELF1, CRAT, CSTPP1, WIZ, AGGF1, TTF2, PAFAH1B1, MRPS25, PTPRT, CR1, MYBPC3, GABRA1, CRYGC, POLR1A, IRF8, ADCY8, KANK1, PMEPA1, SYNGR3, ZNF771,
TBCB, TRHR, RACGAP1, CYP8B1, HOXD10, SSH1, NOTCH2, H6PD, HSPB9, PAX1, ESPL1, CBL, SLC25A38P1, MGAT4B, DEFB4A, COA4, ARID4A, CD24P4, SORD, KDR, CBFA2T3, CNTNAP2, AMFR, CENPA, TARDBP,
SOX8, PDC, ACOT7, ALCAM, FRAT2, NUDT16L1, DNASE1L1, KIF20A, SPMAP2, PLD2, TREX1, TEF, DTX2, ZBED3, ADAM29, MAPK10, SPDYA, ZBTB35, ZEB1, MBD3, TNFSF12, NECAP2, DOCK9, CDHR5, GPC3,
CBLB, TNPO2, B3GNT5, TRA2A, RBM3, EXOSC7, PKD2L2, BRINP1, CNOT8, SLC25A35, DHFR, CCR7, MAN2A2, LRP10, CHST14, PSD4, CRIP3, CFAP43, RPL8, AREG, PTPN14, CIT, TIMM44, NIPSNAP2, RNASE3,
SLC4A10, MUSTN1, ZNF664, TNFRSF14, CDH8, ARPC2, GM2A, MAEA, CORO1A, TAF12, TAS1R2, SNRPF, MEST, EIF2S1, RPGRIP1, PTPN5, CRELD1, CIAPIN1, TIPIN, ALK, DCTN3, MOV10, OR6C1, ARHGDIG, STBD1,
SNAPIN, CAMLG, EFCAB6, TMEM126A, CPT1C, CEP350, PIWIL2, SPRY2, RTN4, ZNF271P, RSF1, SLC9A5, WDR91, GNA12, KATNAL2, SIX3, LEPROTL1, CLIC5, RPL17, ERCC6L2, FNTB, COA6, CALR, GEMIN2, CRYGD,
PDZK1, IL1RAPL1, TNPO3, CHKB, TMEM185A, OSGIN2, HIRA, JAG2, AIM2, CDC37, UGGT1, CASP2, NBPF3, LIPT1, PRPF8, BIRC6, SYNE1, CDK12, SLC6A12, ANKRD1, RAB15, KCNE1, FOSL1, ZFY, SCAMP5,
GFER, GALNT15, GTF3C1, TINF2, PCLAF, TAF11, SERPINB3, TIMM50, EIF3E, KAT6A, BDKRB1, BARHL2, SLC10A1, MPHOSPH10, ATP1A1, PDHX, RAB5A, MICB, DSN1, TSG101, XPR1, PPARGC1A, OR10V1, TOP1MT, SASH1,
SLC39A3, RIC8A, SDF2L1, ATP4A, SORCS2, RBMS2, YIPF1, GPR12, GK2, RPP40, MRPL44, SEC22A, TGOLN2, CUL1, HTT, EHD4, PUM3, DOK1, FZD2, ARFGEF2, ZNF362, NEK9, HCAR3, CSTF3, HEPN1,
RUSC1, CYP11B2, ZNF106, ZNF500, UBTF, IAPP, IFNB1, DPM2, RPS4X, GATM, EVX1, CYP4F11, SYF2, RAB21, PTPRE, ASH2L, TIMELESS, ADRA1D, EPO, IGDCC4, GNA11, POLR3F, SFRP4, NFE2, ATP6V0C,
SLC26A6, MINK1, SLC10A2, PDILT, MAGI2, HELT, TREH, AP2A1, NR5A2, ACOT9, ZFP64, SLC28A2, CABYR, VPS26A, GAREM1, PAXIP1, WHR1, ELOA3P, MKI67, FER, ZNF195, NDUFB5, MORC4, AP1S3, NRXN3,
TSHZ3, ABAT, KMT2D, AAK1, MON1B, CD3G, AKAP3, SPINT1, SLBP, IRF4, RNASEH2A, ESCO2, KGD4, KCNN4, FKBP1B, FRMD5, SELPLG, SLC16A3, CYP4B1, ANXA8, MOG, GCSAM, BRS3, FASTKD4, PRKAA2,
SUMO4, PAPSS1, PARP3, CHMP4B, TCL6, PPIB, GNAI3, MTARC2, ATP2B4, ADCY5, CNTN1, RUNX1, ZMIZ2, NCF4, PDE3B, PLVAP, HLA-DMA, FKRP, NUDT9, CYB5R4, KIR2DL4, SMAD9, BLM, CYCS, COPS7B,
POMC, CASK, AP2B1, GRM1, TPO, AQP2, ELL3, DNER, MCM7, ERO1B, TAF1, STAT3, DDAH1, KDM5B, ERCC8, SERPINB7, ZFP37, PARVG, NHLH1, CDC40, CHML, PTP4A3, EAF2, TJP1, SLC12A7,
TM7SF2, UNC5A, DLEC1, MYLIP, KIRREL2, ZNF93, TRIM69, TSPAN7, HIRIP3, REC8, PLEKHO1, RAMP1, RECQL5, BAX, STRN3, TMEM237, GNAS, GEMIN7, GCM2, DOCK4, CREB3L2, TP73, TSLIG3A, CHKA, FGL1,
OCLN, RO60, GARS1, ALDOB, ZNF565, ATP1B3, XRCC3, TRIM8, PHC2, TNFRSF13B, NUCKS1, IL1RAP, YARS2, ZNF70, MAN2A1, NES, CLOCK, OR6A2, TSNAX, SGCB, POLE, FLII, EIF5B, PDE6B, NEUROD4,
FUT2, MRPL18, UROD, FAM9C, SLC9A6, PGK1, CATSPER3, PAN3, PKP1, CENPM, SCN10A, SPAG1, S100A1, SIK1, ATP8B2, RTCA, PARD3, TM9SF1, STK17B, BMAL2, SYNE3, LCK, PCBP1, MAPK1, EHF,
NR4A3, PAK1, OXCT1, ACRV1, PFN2, AGO3, PHF7, SPAG16, TOX4, MRPS17, PPM1G, DUSP16, MTFMT, RHOU, TEK, RNPC3, TMEM143, IL7R, SRSF7, URB1, IER5, ST18, RIMS1, LAP3, UBE2V1,
CDCA3, MNT, ETV2, EML2, GCNT1, LLGL1, ADAM15, EDARADD, CDA, TSC2, TCF12, PRPF18, PTAFR, MRFAP1, PLAA, DLX5, MRPL46, ABCC8, SCML1, SCUBE3, STK24, NCBP1, RXFP2, TAS2R1, ZNF32,
SLC15A1, MAP2K2, LMBR1L, ZNF343, TC2N, MYO1A, CPD, FMO2, ZNF792, SMAD1, TMEFF1, SLC6A19, SUOX, SLC30A2, RPE, KRT87P, GPC4, IL21R, G6PD, ATPAF2, ZNF648, SNPH, ZKSCAN2, MED15, AMHR2,
IMP3, NKRF, MACROH2A1, AMPD3, CA6, ALDH2, ITGB1BP2, ZAR1, TRAPPC4, MRPL15, ACSS1, SSX1, CDC25C, IDH1, PROM1, SEBOX, HSD11B1, GRN, CHMP3, NEK3, NKTR, PSMC1, SRPK2, ANKRD12, SELENBP1,
SEMA4F, P2RX4, TRIM68, NOL3, KCNV1, LINGO1, PROP1, WASL, SERPINB6, RGS12, MMGT1, SYT7, RCN2, PDGFB, IRF2BPL, MAFK, APOBEC3A, NDUFS5, HNRNPA1L3, ERGIC3, SPAM1, CCND2, BPIFB4, SFSWAP, SFMBT1,
MED12, PRDM4, TAF1A, PTPRZ1, DCLK1, PDE5A, COX4I2, LIG4, AIFM3, RPS6KB2, CLEC2B, CBX1, ZMIZ1, DPYSL3, SLC44A4, NAPG, FOXP1, ACSL6, EXOG, MED23, AXIN2, JAG1, LILRA4, LIMK2, CACNA1I,
ODF2, ZNF24, ZBTB10, SSR4, TESK1, LMCD1, MYO5C, CAV1, CACNG2, CIRSR, FXYD3, MAP1LC3B, PTPN7, TRAF3, SMC6, CENPB, NAP1L4, ELK3, MATR3, PIGA, CHD7, EOLA1, CSNK2A2, KITLG, SLC13A3,
HSF4, RREB1, PDK1, CRMP1, SEC14L3, GFRA1, ORC1, SULT1E1, RBM34, BMS1, PPP2R3B, PPM1K, TBC1D3, CCNK, HPCAL1, GYS2, COXFA4L3, EGF, SIRPB1, FOS, ATP5MC1, ICAM5, MESD, HOXA13, PPP1R3D,
RRP1B, EN2, RPL10L, RADIL, PHYKPL, CRTAP, ARHGAP12, GIMAP7, KIF13B, PHKG1, TIMM17B, ZNF382, PAX6, GLRA2, SECISBP2, HPS1, ARL6, TADA2A, COX8C, NKX6-3, PLEK2, MADCAM1, S100A16, SNRNP40, ARHGAP35,
TNIK, STARD3, ACTL6A, RAMP3, ROBO1, GATA4, HELQ, CH25H, PARP14, STAU1, CDH6, ELOC, DBF4B, PFKFB1, ME1, MARK2, ZMYND8, RACK1, TELO2, SPANXC, UPB1, HOXA3, NPAT, SLC5A7, PPIH,
MMP24, TBX20, PPP1R16B, OPRK1, DPRX, ABL1, NBL1, MTMR1, CDAN1, RPS6KB1, RP9, SLC25A18, SEMA4C, MFN2, THAP1, PHPT1, USE1, PTPRJ, HESX1, RNASET2, CHPF, PLCL2, CTNNBL1, NDEL1, PSMD4,
APOBEC3G, SEPTIN3, TP53BP1, CSNK2A1, AKAP6, FGF1, ACIN1, PRDX1, MGAT1, GSTA4, HEBP1, TOMM40L, GUCY1B1, PDPN, FOXK1, TBX15, LRRC58, GRIN1, DNAJC7, BFSP1, GRB2, CTSL, ADRB1, DUSP18, ABLIM1,
UTP4, PSMB5, SEPTIN1, ATG3, FAS, CDH1, CTNNA3, CEP20, XRRA1, ACLY, CYTH3, ABCC9, IL10RB, SPOP, SNX5, SNAP23, CENPBD1P, TTF1, EBF4, PCBP4, MIDEAS, CCNG2, SCGN, SOHLH2, MGST1,
KCNH1, PLP2, CEND1, CLEC4D, ZNF25, GCOM1, CHRNA4, GRIN2D, CNOT3, ENSA, BYSL, DUOX2, AFG3L2, AK2, MTHFS, SEMA7A, ATE1, HADHA, BCAT1, APLF, CD207, RHOT1, TAF13, IL18, CCNG1,
PRMT3, LOXL2, SLC28A1, CHUK, RAB39B, NPDC1, MKNK2, ECH1, BKGD, POFUT3, SIRT6, B3GALT2, AGO2, ADRB3, HOXA7, LONP1, H2AJ, KCNK5, USP16, RAB3D, EYA4, SUMO1, CHMP2B, ATG4A, GPR31,
OR52H1, MCFD2, TSHZ1, GGT7, AP3B1, MEIS3, PARN, NEURL2, GSTT2, SNAP29, EEF2, CTSF, SRPRA, CXXC5, TRIM5, UBQLN4, TMEM47, MYH9, BRDT, SNX6, RBBP7, VMAC, THRB, DAZ3, CDKN2AIP,
MCAT, CRYBA4, SLC32A1, NQO2, ZFP82, CAND1, ANLN, PRODH2, SMC1B, ANKRD37, ISL2, FYN, COQ6, SLC22A14, BFSP2, STAT1, OTOA, SOD1, CDC14C, KCNAB3, EIF3F, SUN1, GOLGA3, SLC7A13, PTPRK,
TECR, ZMYND11, MAP4K5, SDK1, MTA2, DPY19L2P2, COG4, TBL3, GTF2E2, NAT9, CCDC88A, SLC2A3, ANXA7, PPP6R1, EEF1AKMT3, ARL5A, PCDHB7, CPED1, OMA1, STK39, GNB1, GRIA3, ARIH2, PCK1, EMB,
SGTA, STMN1, ADORA3, ATOH1, MEF2D, BRPF3, DDX46, VPS16, BNC2, EIF2B3, MACROH2A2, ZNF354A, SUMF1, ASAP2, STX16, ZNF682, PCBP3, ZNF562, KIF24, SNTG2, ZNF451, MTHFD1L, GET3, PDLIM7, ZNF177,
ZSWIM2, EHHADH, SCP2, SPEF1, LIFR, CACNA2D2, TNFRSF17, GNG13, LPAR2, ISX, ZBED1, HMGN2, SUV39H1, PSME3IP1, ART4, YBX2, ST3GAL6, CNNM4, PBRM1, MICAL2, CNOT9, RAB3A, CHRM5, TYRO3, IL4R,
DTNBP1, SLC25A1, USP6NL, TDRD7, ACTR1A, DIDO1, CHRM4, TENM3, ATP6V1A, TP53BP2, TTPA, ZNF155, PIK3R5, SINHCAF, CDC42BPB, PATZ1, COPZ2, TRADD, GPR4, ADH1A, DCAF13, CRYM, GPRC5B, ABHD14B, SLC27A5,
UMODL1, MRPL22, PAPPA2, KRT37, GPSM2, CDKN3, TADA3, USP4, CHRNA1, USP33, LAMA5, MRPS5, SPECC1L, GPT, NOXO1, MRPL49, ITGB1BP1, LMO4, PKNOX2, KIF11, MCM3AP, HOXC6, SPPL2B, SMARCD1, ULK2,
ZSCAN26, FSCN1, TRIM55, TNS1, HOXC8, PSMD10, ALDH4A1, MEFV, EPHA7, ABRA, STYK1, A4GALT, CENPC, MCM10, DDX20, USP11, NFKBIZ, ABCC10, URB2, SMAD4, ZNF213, PA2G4, TRAK1, PTCH1, GRK6,
KCNH2, DSG4, CHRM3, PC, TPM1, MICAL3, ZNF764, MRPL50, CLPX, ARHGEF3, TJP3, IL4I1, NMNAT2, FAH, USF1, ZNF644, CR2, NUP214, ATP1A2, PYGM, ATXN10, OXSR1, OBI1, MRPL41, HLA-DOA,
PNPLA10P, H2BC26, FNDC5, AADAC, CIRBP, CALR3, ARGFX, ARHGAP17, SALL2, SPANXD, PTPRN2, ZNF264, SLTM, ERRFI1, FGFBP1, GRK5, MMEL1, S100P, PNPLA3, QKI, DRC4, GPC5, HOXA6, ECPAS, LVRN,
ODAD2, SYNRG, CCIN, RAB9A, UBA5, KLF7, SLC41A2, IDH3G, NPC1, WDR1, TAF10, LHX5, UBIAD1, SLC39A2, OR3A1, AKAP1, SNX3, MTMR6, GYPE, PJA2, RPS6KA5, TCF23, NDUFV3, LOC145783, SGIP1,
VANGL2, KCNJ15, OR5D13, MYL12B, TLR4, CD1B, CAMK2G, SKOR1, OXTR, IRAK1BP1, H2AC8, PURA, GZMH, GLTPD2, ZDHHC16, MRPL17, ATG4B, EIF4EBP1, DOK6, RAB18, NDUFS6, PMM1, ACTG2, MUC15, ARNT2,
GTF2F1, NOS1, MYLK, GEMIN6, GTF2F2, CDC14B, ARID3B, TRIM40, USP37, PCSK6, FRAS1, ADPRS, TOR3A, PRKCB, GRPEL1, IL20RA, GPR85, ADGRL2, RFX2, OPN3, TEKT1, CX3CL1, APH1B, SNTG1, RTP1,
GJB5, CDH5, ETF1, TNFRSF10B, SPRR1A, CA14, MTA3, THRA, ALAS1, SCAPER, RAB6A, VPS54, POLR2A, NPTN, EIF2S2, TMOD1, ABCB6, NDUFAF3, ZNF709, CALML6, SYT9, PROCR, ARSL, DRD5, HOXA2,
F11, BHLHE40, RERE, TULP1, GNAL, ZNF77, ERI2, IGFBP5, HCFC1R1, MSTO1, CALCOCO1, DERL1, NLK, GLUD2, ARVCF, CYP2S1, HEMGN, KREMEN2, CCT8, HLA-F, DCLRE1C, JPT1, PDE8B, ENAH, LHFPL6,
NUP160, SPIN1, RAB11A, KCNK2, FADD, SAMHD1, MYOCD, UPK3B, MECP2, ELMO3, PAX9, SERINC3, GALC, MROH8, HERC1, RGS7, SRCAP, IGLL1, CYB5A, POU2F3, PRKAR1B, CCDC6, CD70, PHYHIP, NUDT12,
PARD6G, SLC10A7, CLCN6, FOSL2, NALCN, ZFYVE1, FEN1, HDAC2, CD47, PEX2, CNTNAP1, AHCYL1, ZEB2, NTM, AKR7A3, HFE, ILK, SEC13, GPR150, DNAI7, MC4R, SPTLC1, U2AF1, PARP6, MRPL27,
PFKL, TDG, MRPL32, STMN4, CYP3A4, WDHD1, B4GALT6, GABRA4, THAP2, CD6, BANP, DCX, SLC2A4RG, CCDC18, SUMO3, STX2, RBM10, PITX1, EPN1, USP1, PTPRR, STUB1, ACSL1, IRX2, POLR2F,
ASNS, SHISA5, OR52K1, KIR2DS1, PNPLA2, DYNC1LI2, SCN1A, NLRP2, ADRA2C, PRSS16, TXLNA, PRKCI, LBX1, CEL, COMMD4, MAD1L1, TMEM192, BMF, ST3GAL4, LUC7L, CCNE2, B3GALT6, SENP2, SKAP2, ARF1,
SNAPC3, ULK1, RNF208, UPK1B, DLST, TPM3, CAMTA1, LOC102724631, PTTG1IP, KRIT1, PCDH9, ENTPD4, HPF1, PIP4K2B, BSCL2, LARP1, RFX5, HSPA8, CYP3A7, GATAD2A, TNKS, OAZ1, TBX6, USO1, RASGRP1,
IRX1, PKD1, OIT3, TRPV5, RAD51D, FAR2, NACA, SEC61A1, ADGRL3, KATNBL1, NFYC, INSM2, PGS1, MRPS18C, MARK4, SF3A1, HMGB1P1, RNF25, MCL1, KCNJ14, OTX2, CDC20, PDE4B, ZFHX4, GINS4,
MTHFR, GPR132, SDS, RBP1, JMJD1C, CERK, SPHAR, CDSN, PARD3B, CTDP1, STAM2, CRP, SLC2A12, NRG3, PLCD1, EEF1G, GOLM2, AP3D1, KRT10, MKX, FOXA2, ART3, ACOT8, NUTF2, MAPKAPK2,
NFAT5, RAE1, LTK, OPALIN, SIT1, P2RX6, RDM1, SCAND2P, CEP57, CLDN1, AHCTF1, VAV2, OSBPL2, UBE2B, NOLC1, PTPN2, IGF1R, HSD17B1, PLLP, CLTB, DUXA, FAM156A, ZNF35, STK11, HOXB4,
ITPRID2, CDR1, SMURF1, PKD2, GPBAR1, AFF3, KDM1A, DHDDS, NR4A1, BCL7A, CPAP, RALGAPA2, SLC25A24, DUSP14, ZNF614, MRPS31, CDK7, KCNIP3, GLCE, VPREB1, TRAT1, ICMT, ATP2A2, MIER3, PICALM,
AMOTL1, BZW1, TRAM1, VPS13B, OTOR, MUC16, TNFSF4, TMTC2, MAGED4B, CD80, KCTD11, ALX1, SPCS2P4, PHB1, IGHMBP2, DDX4, HIVEP3, PDE6G, ERBB2, ATP1B1, ZNF521, MRPL53, NSMCE3, UCP1, OR51I1,
LSS, FANCG, SND1, UGCG, DCAF6, ADAP2, MAPT, CENPH, PADI2, DAXX, MTR, LZTR1, JAKMIP1, ZFHX2, MORF4L1, GAL3ST1, COQ5, ARL4C, SLC25A17, ANKRD20A3P, PRRG2, APEH, SPRR4, MAK, GPC6,
EP300, SRSF4, NFASC, PFDN4, SLC23A1, FUBP3, PTHLH, SMURF2, EIF2AK2, ERGIC2, CALM1, PRMT2, HLTF, NYX, RCC1L, ZNF818P, KNL1, DDX54, MMP16, SRSF5, SLC12A5, NSD2, FYTTD1, OCRL, PITPNB,
IRAG2, AK5, SEM1, GEN1, DDX18, EMC2, KCNMB4, CD37, ABTB1, MTSS1, PSMG2, CABP2, PRLR, DNMT1, RBM12, ABCD3, OR1D2, PALLD, NFKBIA, ESR2, TMED10, SEC11A, ATRIP, ISG20, ARSB,
TAS2R5, RAX, MTPAP, ING5, RIN3, CNOT6, RBM28, UTRN, CHST2, RNF39, CBX8, TIMM23, SIRT1, BLK, DHX8, CLK2, STARD6, DNASE2, IGSF8, PAX2, TUBB4B, MEOX1, ZNF572, PCDH11X, ACADM,
RNF40, EXTL3, PRKRA, SCNN1G, MTMR14, CDKL2, GBX2, SKAP1, C1QTNF3, ALDH6A1, KCNJ8, SLC9A1, BRCA2, BCAM, MYPOP, CETN3, ANO5, AGAP2, HMGCS2, IPO13, AP1AR, BRD7, OTOP1, GSTA3, CIP2A,
POU6F2, ATR, ZBTB7A, H2BC1, SOX1, SNX2, APTX, STX3, CCR6, SEPTIN2, PSMB6, CD44, TRO, SETBP1, CTU2, AGFG1, PTPRA, PHYHIPL, SCD5, TCEA3, COX10, HNRNPC, CD86, TLK2, CLCN3,
F5, PKHD1, ARHGAP24, TDRD3, TXNIP, CD209, PKDREJ, LITAF, ZNF16, WDR5, NR2C2AP, RXFP4, DR1, NSDHL, RTRAF, CTSD, SLC1A6, GEMIN4, ASB8, SGPP2, PEX1, KIF3A, MAP2K7, SMAD7, SGCA,
NUDT11, SLC19A1, MUSK, CD160, CPSF2, DUSP10, EXTL1, NAT10, VPS28, STAG2, NUMA1, RIT1, PSEN1, PRMT6, FAM50A, RUVBL1, COX7B, ZNF207, CDC27, TIMM9, MAZ, ZNF146, MIA2, PBK, POP1

Link: http://locate.imb.uq.edu.au/searchpages/HumanGO:0044464.shtml
